Organism: Mus musculus
Source: miEAA, miRBase Seed family mature

microRNAs (1):
- mmu-miR-5617-5p

microRNA set: UAAGUGA
